PDE3B
Homo sapiens, miEAA, NPInter mature

microRNAs (35):
- hsa-miR-106a-3p
- hsa-miR-106b-3p
- hsa-miR-1202
- hsa-miR-128-3p
- hsa-miR-144-3p
- hsa-miR-153-3p
- hsa-miR-16-1-3p
- hsa-miR-17-3p
- hsa-miR-203a-3p
- hsa-miR-20a-3p
- hsa-miR-20b-3p
- hsa-miR-214-3p
- hsa-miR-216a-3p
- hsa-miR-216b-5p
- hsa-miR-223-3p
- hsa-miR-27a-3p
- hsa-miR-27b-3p
- hsa-miR-3171
- hsa-miR-342-3p
- hsa-miR-3681-3p
- hsa-miR-369-3p
- hsa-miR-374c-5p
- hsa-miR-411-3p
- hsa-miR-4272
- hsa-miR-4291
- hsa-miR-466
- hsa-miR-499a-3p
- hsa-miR-519a-3p
- hsa-miR-519b-3p
- hsa-miR-519c-3p
- hsa-miR-519d-3p
- hsa-miR-526b-3p
- hsa-miR-655-3p
- hsa-miR-922
- hsa-miR-93-3p
